Disease: congenital disorder of glycosylation Ia
Species: Homo sapiens
Database: Rat Genome Database disease ontology annotations
Description: A congenital disorder of glycosylation I that is characterized by a severe encephalopathy with axial hypotonia, abnormal eye movement, pronounced psychomotor retardation, peripheral neuropathy, cerebellar hypoplasia, and retinitis pigmentosa and has material basis in homozygous or compound heterozygous mutation in the gene encoding phosphomannomutase-2 on chromosome 16p13.
Identifier: DOID:0080552
Synonyms: carbohydrate-deficient glycoprotein syndrome type 1A; carbohydrate-deficient glycoprotein syndrome type Ia; CDG1A; CDG Ia; CDGIa; congenital disorder of glycosylation 1a
Parent terms: is a congenital disorder of glycosylation type I; is a autosomal recessive disease
Evidence codes: EXP inferred from experiment; IAGP association of genotype and phenotype; IEP expression pattern

Genes annotated directly (6):
- DPH1 (diphthamide biosynthesis 1): IAGP from ClinVar PMID:25741868
- IGF1 (insulin like growth factor 1): IEP PMID:19207313
- IGF2 (insulin like growth factor 2): IEP PMID:19207313
- IGFALS (insulin like growth factor binding protein acid labile subunit): IEP PMID:19207313
- IGFBP3 (insulin like growth factor binding protein 3): IEP PMID:19207313
- PMM2 (phosphomannomutase 2): EXP from CTD PMID:21539312; IAGP from ClinVar; IAGP from OMIM; 46 more
